Organism: Homo sapiens
Source: Enrichr library HuBMAP ASCT plus B augmented w RNAseq Coexpression
Set type: marker genes of a cell type
Resource: https://hubmapconsortium.github.io/ccf-asct-reporter/

Genes (98):
- ACTL6B (actin like 6B)
- ADCY8 (adenylate cyclase 8)
- ADCYAP1R1 (ADCYAP receptor type I)
- ADGRA1 (adhesion G protein-coupled receptor A1)
- ASIC2 (acid sensing ion channel subunit 2)
- ASTN1 (astrotactin 1)
- ATCAY (ATCAY kinesin light chain interacting caytaxin)
- ATP2B3 (ATPase plasma membrane Ca2+ transporting 3)
- BRINP1 (BMP/retinoic acid inducible neural specific 1)
- C11orf87 (chromosome 11 open reading frame 87)
- C1QL2 (complement C1q like 2)
- CA10 (carbonic anhydrase 10 (inactive))
- CACNA1B (calcium voltage-gated channel subunit alpha1 B)
- CACNG3 (calcium voltage-gated channel auxiliary subunit gamma 3)
- CACNG7 (calcium voltage-gated channel auxiliary subunit gamma 7)
- CALN1 (calneuron 1)
- CAMKV (CaM kinase like vesicle associated)
- CCDC177 (coiled-coil domain containing 177)
- CCKBR (cholecystokinin B receptor)
- CELF5 (CUGBP Elav-like family member 5)
- CHRNA4 (cholinergic receptor nicotinic alpha 4 subunit)
- CLVS2 (clavesin 2)
- CNTN2 (contactin 2)
- CTNNA2 (catenin alpha 2)
- CTNND2 (catenin delta 2)
- DLGAP2 (DLG associated protein 2)
- ELAVL3 (ELAV like RNA binding protein 3)
- ELAVL4 (ELAV like RNA binding protein 4)
- FAM120A2P (family with sequence similarity 120A2, pseudogene)
- FAM163B (family with sequence similarity 163 member B)
- GABRA5 (gamma-aminobutyric acid type A receptor subunit alpha5)
- GABRG1 (gamma-aminobutyric acid type A receptor subunit gamma1)
- GABRG2 (gamma-aminobutyric acid type A receptor subunit gamma2)
- GAL3ST3 (galactose-3-O-sulfotransferase 3)
- GAP43 (growth associated protein 43)
- GDAP1L1 (ganglioside induced differentiation associated protein 1 like 1)
- GPR6 (G protein-coupled receptor 6)
- GRID2 (glutamate ionotropic receptor delta type subunit 2)
- GRM3 (glutamate metabotropic receptor 3)
- GRM5 (glutamate metabotropic receptor 5)
- HRH3 (histamine receptor H3)
- HS3ST4 (heparan sulfate-glucosamine 3-sulfotransferase 4)
- HTR1A (5-hydroxytryptamine receptor 1A)
- HTR5A (5-hydroxytryptamine receptor 5A)
- IGLON5 (IgLON family member 5)
- IGSF21 (immunoglobin superfamily member 21)
- JPH4 (junctophilin 4)
- KCNIP1 (potassium voltage-gated channel interacting protein 1)
- KCNQ2 (potassium voltage-gated channel subfamily Q member 2)
- LHFPL4 (LHFPL tetraspan subfamily member 4)
- LRRC3B (leucine rich repeat containing 3B)
- LRRTM1 (leucine rich repeat transmembrane neuronal 1)
- LRRTM3 (leucine rich repeat transmembrane neuronal 3)
- LY6H (lymphocyte antigen 6 family member H)
- MMD2 (monocyte to macrophage differentiation associated 2)
- NCAN (neurocan)
- NGB (neuroglobin)
- NRXN1 (neurexin 1)
- NXPH1 (neurexophilin 1)
- OLFM3 (olfactomedin 3)
- OPCML (opioid binding protein/cell adhesion molecule like)
- PABPC1L2B (poly(A) binding protein cytoplasmic 1 like 2B)
- PAK5 (p21 (RAC1) activated kinase 5)
- PCDH8 (protocadherin 8)
- PDYN (prodynorphin)
- PHF24 (PHD finger protein 24)
- POU3F4 (POU class 3 homeobox 4)
- PRMT8 (protein arginine methyltransferase 8)
- PTPN5 (protein tyrosine phosphatase non-receptor type 5)
- RAB3C (RAB3C, member RAS oncogene family)
- RBFOX1 (RNA binding fox-1 homolog 1)
- RGS8 (regulator of G protein signaling 8)
- RIT2 (Ras like without CAAX 2)
- SALL3 (spalt like transcription factor 3)
- SHISA7 (shisa family member 7)
- SLC17A6 (solute carrier family 17 member 6)
- SLC32A1 (solute carrier family 32 member 1)
- SLC8A2 (solute carrier family 8 member A2)
- SLITRK1 (SLIT and NTRK like family member 1)
- SNCB (synuclein beta)
- SORCS3 (sortilin related VPS10 domain containing receptor 3)
- ST8SIA3 (ST8 alpha-N-acetyl-neuraminide alpha-2,8-sialyltransferase 3)
- STMN4 (stathmin 4)
- SYNDIG1L (synapse differentiation inducing 1 like)
- SYNPR (synaptoporin)
- SYT4 (synaptotagmin 4)
- SYT6 (synaptotagmin 6)
- TAC1 (tachykinin precursor 1)
- TCEAL2 (transcription elongation factor A like 2)
- TCEAL5 (transcription elongation factor A like 5)
- TCEAL6 (transcription elongation factor A like 6)
- TMEM132B (transmembrane protein 132B)
- TMEM151B (transmembrane protein 151B)
- TMEM179 (transmembrane protein 179)
- UNC5D (unc-5 netrin receptor D)
- UNC79 (unc-79 subunit of NALCN channel complex)
- VSTM2B (V-set and transmembrane domain containing 2B)
- ZDHHC22 (zDHHC palmitoyltransferase 22)

Gene list: Exc L6 Fezf2 Pdyn (id:231)
